Organism: Homo sapiens
Source: DSigDB
Evidence: PubChem bioassay activity

Targets (2):
- NFE2L2 (NFE2 like bZIP transcription factor 2): Ratio Potency (uM) 2.94844 uM
- AR (androgen receptor): Ratio Potency (uM) 2.8613 uM; Potency 3.0896 uM

Compound: Aplaviroc hydrochloride
